Organism: Homo sapiens
Source: Harmonizome dataset DISEASES Text-mining Gene-Disease Association Evidence Scores
Set type: disease
Association: gene-disease associations from automated text-mining of biomedical literature
Measurement: association by text-mining

Genes (9):
TNNI3 ARF1 CRP OAT POMC IL2RA TNNT2 IL1A CD19

Gene set: rheumatic myocarditis
